Organism: Homo sapiens
Source: MSigDB 2026.2.Hs, GO biological process

Members (5):
CD24 RILPL2 RFTN1 ATP1B1 RILPL1

Gene set: GOBP_PROTEIN_TRANSPORT_WITHIN_LIPID_BILAYER
protein transport within lipid bilayer
Exact source: GO:0032594
